GO term: cell surface receptor signaling pathway via JAK-STAT
Species: Homo sapiens
Database: Gene Ontology annotations
Description: A cell surface receptor signaling pathway in which ligand binding causes the receptor to dimerize, bringing the receptor-associated JAKs into close proximity. The JAKs then phosphorylate and activate each other on tyrosine residues.This leads to the activation of associated STAT protein, causing the STATs to dissociate from the receptor, translocate to the nucleus. The pathway ends with regulation of target gene expression by STAT proteins.
Identifier: GO:0007259
Synonyms: JAK-STAT signal transduction; receptor signaling pathway via JAK-STAT
Parent terms: is a cell surface receptor signaling pathway via STAT
Child terms with annotated genes: tyrosine phosphorylation of STAT protein (6)
Aspect: biological process
Evidence codes: IBA biological aspect of ancestor; IC inferred by curator; IDA direct assay; IEA electronic annotation; IEP expression pattern; IGI genetic interaction; IMP mutant phenotype; ISS sequence or structural similarity; NAS non-traceable author statement; TAS traceable author statement

Genes annotated directly (70):
- IL6ST (interleukin 6 cytokine family signal transducer): acts upstream of positive effect, IDA PMID:27384491; IDA PMID:8272873 | involved in, NAS PMID:18424756; IDA PMID:31101051; IEA
- IL20RA (interleukin 20 receptor subunit alpha): involved in, NAS PMID:30809226
- IL7 (interleukin 7): involved in, NAS PMID:34193976
- FGFR3 (fibroblast growth factor receptor 3): involved in, IMP PMID:11294897
- CCR2 (C-C motif chemokine receptor 2): involved in, TAS PMID:9670957
- IFNAR1 (interferon alpha and beta receptor subunit 1): involved in, IDA PMID:7526154; IDA PMID:7657660; TAS PMID:7665574; IDA PMID:7813427; 1 more
- CTR9 (CTR9 component of Paf1/RNA polymerase II complex): involved in, ISS; IEA
- STAT4 (signal transducer and activator of transcription 4): involved in, NAS PMID:15864272; NAS PMID:24058793; TAS PMID:9284918; IBA
- CTF1 (cardiotrophin 1): involved in, IBA
- IL15 (interleukin 15): involved in, NAS PMID:23104097
- IL7R (interleukin 7 receptor): involved in, NAS PMID:34193976
- IL10RA (interleukin 10 receptor subunit alpha): involved in, NAS PMID:33737461
- TNF (tumor necrosis factor): involved in, ISS (occurs in brain pericyte; positively regulates interleukin-6 production); IEA
- STAMBP (STAM binding protein): involved in, TAS PMID:10383417
- GHR (growth hormone receptor): involved in, ISS; IEA; ISS (part of growth hormone receptor signaling pathway) PMID:8063815
- IL5RA (interleukin 5 receptor subunit alpha): involved in, IDA PMID:9516124
- IFNB1 (interferon beta 1): acts upstream of, IDA PMID:7813427; IDA PMID:8027027; IDA PMID:8798579; IDA PMID:8969169 | involved in, IDA PMID:10556041
- IL13 (interleukin 13): involved in, IDA PMID:18243101
- IL2RA (interleukin 2 receptor subunit alpha): involved in, NAS PMID:22446627
- STAT2 (signal transducer and activator of transcription 2): involved in, IDA PMID:23139419; NAS PMID:24058793; TAS PMID:9020188; IBA
- IL6 (interleukin 6): involved in, IMP (part of cellular response to glucose stimulus; occurs in retinal blood vessel endothelial cell; part of interleukin-6-mediated signaling pathway) PMID:28433754; IDA PMID:31101051
- TSLP (thymic stromal lymphopoietin): involved in, IDA PMID:11480573
- IFNAR2 (interferon alpha and beta receptor subunit 2): involved in, IDA PMID:10556041; TAS PMID:7588638; IDA PMID:7759950
- IL4R (interleukin 4 receptor): involved in, IDA PMID:18243101; IDA PMID:23103943
- IL13RA1 (interleukin 13 receptor subunit alpha 1): involved in, IDA PMID:18243101; IDA PMID:23103943
- NMI (N-myc and STAT interactor): involved in, TAS PMID:10597290
- IL27 (interleukin 27): involved in, NAS PMID:18424756
- PKD1 (polycystin 1, transient receptor potential channel interacting): involved in, ISS
- PKD2 (polycystin 2, transient receptor potential cation channel): involved in, ISS
- STAT1 (signal transducer and activator of transcription 1): involved in, IDA PMID:11972023; IDA PMID:22002246; NAS PMID:24058793; IDA PMID:28753426; 3 more
- IL10 (interleukin 10): involved in, NAS PMID:33737461
- TNFRSF1A (TNF receptor superfamily member 1A): involved in, IMP (part of tumor necrosis factor-mediated signaling pathway) PMID:21410936
- IL6R (interleukin 6 receptor): involved in, IDA PMID:31101051
- STAT5B (signal transducer and activator of transcription 5B): involved in, NAS PMID:24058793; TAS PMID:8631883; IBA
- IL23R (interleukin 23 receptor): involved in, IC PMID:12023369
- SOCS3 (suppressor of cytokine signaling 3): involved in, ISS; ISS (part of interleukin-6-mediated signaling pathway) PMID:12754505; ISS PMID:12754505
- STAT3 (signal transducer and activator of transcription 3): involved in, IDA (part of cytokine-mediated signaling pathway) PMID:11294841; IDA (part of ciliary neurotrophic factor-mediated signaling pathway) PMID:11294841; TAS PMID:15664994; NAS PMID:15864272; 4 more
- IL15RA (interleukin 15 receptor subunit alpha): involved in, NAS PMID:23104097; IEA
- SOCS2 (suppressor of cytokine signaling 2): involved in, TAS PMID:9266833
- CCL2 (C-C motif chemokine ligand 2): involved in, TAS PMID:9670957
- GH1 (growth hormone 1): involved in, IDA (part of growth hormone receptor signaling pathway) PMID:8063815
- TYK2 (tyrosine kinase 2): involved in, IDA PMID:7526154; IDA PMID:7657660; IDA PMID:8232552; IDA (part of positive regulation of protein localization to nucleus) PMID:8605876; 2 more
- IL2RB (interleukin 2 receptor subunit beta): involved in, NAS PMID:22446627; NAS PMID:23104097
- CSF2 (colony stimulating factor 2): involved in, IDA PMID:18692472
- IL27RA (interleukin 27 receptor subunit alpha): involved in, NAS PMID:18424756
- CSF2RB (colony stimulating factor 2 receptor subunit beta): involved in, IDA PMID:18692472; IDA PMID:9516124; IBA
- PIAS1 (protein inhibitor of activated STAT 1): involved in, TAS PMID:10805787
- IL10RB (interleukin 10 receptor subunit beta): involved in, NAS PMID:30809226; NAS PMID:33737461
- JAK3 (Janus kinase 3): involved in, NAS (has input IL4; part of interleukin-4-mediated signaling pathway) PMID:12574355; IBA; IEA
- IL12B (interleukin 12B): involved in, IDA PMID:12023369
- IL2RG (interleukin 2 receptor subunit gamma): involved in, NAS PMID:17938255; NAS PMID:22446627; IDA PMID:23103943; NAS PMID:23104097; 1 more
- JAK2 (Janus kinase 2): involved in, IDA (part of cytokine-mediated signaling pathway) PMID:11294841; IDA (part of ciliary neurotrophic factor-mediated signaling pathway) PMID:11294841; IDA (part of leukemia inhibitory factor signaling pathway) PMID:11294841; IDA PMID:11294841; 10 more
- IL4 (interleukin 4): involved in, IGI with STAT6 (has input IL4; part of interleukin-4-mediated signaling pathway) PMID:12574355; IDA PMID:23103943
- EBI3 (Epstein-Barr virus induced 3): involved in, NAS PMID:18424756
- IL31RA (interleukin 31 receptor A): involved in, IEP PMID:11877449; IEA
- IL21R (interleukin 21 receptor): involved in, NAS PMID:17938255
- IL23A (interleukin 23 subunit alpha): involved in, IDA PMID:12023369
- STAT5A (signal transducer and activator of transcription 5A): involved in, NAS PMID:24058793; TAS PMID:7719937; IBA
- IFNG (interferon gamma): involved in, ISS (occurs in microglial cell; part of microglial cell activation); ISS (occurs in microglial cell; part of positive regulation of tumor necrosis factor production; occurs in microglial cell; part of positive regulation of MHC class II biosynthetic process; occurs in microglial cell)
- IL21 (interleukin 21): involved in, NAS PMID:17938255
- CNTF (ciliary neurotrophic factor): involved in, IBA
- SOCS6 (suppressor of cytokine signaling 6): involved in, TAS PMID:9344848
- CD40 (CD40 molecule): involved in, IMP (part of CD40 signaling pathway) PMID:21410936
- JAK1 (Janus kinase 1): involved in, IDA (part of cytokine-mediated signaling pathway) PMID:11294841; IDA (part of ciliary neurotrophic factor-mediated signaling pathway) PMID:11294841; IDA (part of leukemia inhibitory factor signaling pathway) PMID:11294841; IDA PMID:11294841; 12 more
- IL5 (interleukin 5): involved in, IDA PMID:9516124
- CSF2RA (colony stimulating factor 2 receptor subunit alpha): involved in, IDA PMID:18692472
- IL26 (interleukin 26): involved in, NAS PMID:30809226
- CLCF1 (cardiotrophin like cytokine factor 1): acts upstream of or within, IDA PMID:10448081; IDA PMID:10500198 | involved in, ISS; IBA; IEA
- STAT6 (signal transducer and activator of transcription 6): involved in, IMP (has input IL4; part of interleukin-4-mediated signaling pathway) PMID:12574355; NAS PMID:22000020; NAS PMID:24058793; IBA
- IL2 (interleukin 2): involved in, NAS PMID:22446627

Genes annotated directly: involved in, IEA (7):
ERBB4, IFNL1, IFNL2, IFNL3, IFNL4, LEP, SOCS5

Complexes and other annotated entities (26):
- Interleukin-4 receptor-ligand type-1 complex: involved in, IDA PMID:23103943
- STAT4 homodimer: involved in, NAS PMID:15864272
- Interleukin-4 receptor-ligand type-2 complex: involved in, IDA PMID:23103943
- Interleukin-26 receptor-ligand complex: involved in, NAS PMID:30809226
- Membrane bound interleukin-6 mIL6R receptor-ligand cluster-signalling complex: involved in, IDA PMID:31101051
- STAT3/STAT5A complex: involved in, NAS PMID:24058793
- Interleukin-27 receptor-ligand complex: involved in, NAS PMID:18424756
- STAT3/STAT4 complex: involved in, NAS PMID:24058793
- Interleukin-5 receptor-ligand complex: involved in, IDA PMID:9516124
- STAT3/STAT5B complex: involved in, NAS PMID:24058793
- Interleukin-2 receptor-ligand complex: involved in, NAS PMID:22446627
- Interleukin-13 receptor-ligand alpha 1 complex: involved in, IDA PMID:18243101
- STAT6 homodimer: involved in, NAS PMID:22000020
- Granulocyte-macrophage colony-stimulating factor-receptor complex: involved in, IDA PMID:18692472
- STAT1/STAT4 complex: involved in, NAS PMID:24058793
- Interleukin-21 receptor-ligand complex: involved in, NAS PMID:17938255
- STAT1/STAT3 complex: involved in, NAS PMID:24058793
- STAT3 homodimer: involved in, NAS PMID:15864272
- Interleukin-10 receptor-ligand complex: involved in, NAS PMID:33737461
- Interleukin-7 mIL7R-IL2RG receptor-ligand signalling complex: involved in, NAS PMID:34193976
- Interleukin-15 receptor-ligand complex: involved in, NAS PMID:23104097
- Interleukin-6 sIL6R-mIL6ST receptor-ligand trans-signalling complex: involved in, IDA PMID:31101051
- Interleukin-6-mIL6R-mIL6ST receptor-ligand classical signalling complex: involved in, IDA PMID:31101051
- STAT1 homodimer: involved in, NAS PMID:9630226
- STAT2/STAT6 complex: involved in, NAS PMID:24058793
- STAT5A/STAT5B complex: involved in, NAS PMID:24058793

Further genes annotated to more specific terms (2):
- FER (FER tyrosine kinase)
- PTK6 (protein tyrosine kinase 6)
